# GOBP_MYELOID_DENDRITIC_CELL_CYTOKINE_PRODUCTION

Organism: Homo sapiens
Source: MSigDB 2026.2.Hs, GO biological process

myeloid dendritic cell cytokine production

Members (6):
DDX1, DDX21, DHX36, MAVS, RIGI, TICAM1

Exact source: GO:0002372
